peroxisome
Drosophila melanogaster, Gene Ontology annotations

A small organelle enclosed by a single membrane, and found in most eukaryotic cells. Contains peroxidases and other enzymes involved in a variety of metabolic processes including free radical detoxification, lipid catabolism and biosynthesis, and hydrogen peroxide metabolism.

Identifier: GO:0005777
Parent terms: is a microbody
Child terms with annotated genes: peroxisomal membrane (44); peroxisomal matrix (7)
Aspect: cellular component
Evidence codes: IBA biological aspect of ancestor; IC inferred by curator; IDA direct assay; IEA electronic annotation; ISM sequence model; ISS sequence or structural similarity

Genes annotated directly (68):
- Pex13 (Peroxin 13): located in, IDA PMID:26865094; IDA PMID:35274690; IEA; ISS PMID:22758915
- Mul1 (Mitochondrial E3 ubiquitin protein ligase 1): located in, ISS PMID:22758915
- Dhrs4 (Dehydrogenase/reductase 4): located in, ISM PMID:22758915; ISS PMID:22758915
- Acox57D-p (acyl-Coenzyme A oxidase at 57D proximal): is active in, IBA; ISS PMID:22758915 | located in, IEA; ISM PMID:22758915
- Pex16 (Peroxin 16): located in, IDA PMID:26865094; ISS PMID:22758915
- CG3589 (uncharacterized protein): is active in, IBA | located in, IEA; ISM PMID:22758915; ISS PMID:22758915
- Gnpat (Glyceronephosphate O-acyltransferase): located in, IEA; ISM PMID:22758915
- Pex11c (Peroxin 11c): located in, IDA PMID:26865094; ISS PMID:22758915
- Cat (Catalase): is active in, IBA | located in, ISM PMID:22758915
- Pex2 (Peroxin 2): located in, IDA PMID:26865094; ISS PMID:22758915
- Pex12 (Peroxin 12): located in, IDA PMID:26865094; ISS PMID:22758915
- Nos (Nitric oxide synthase): located in, ISS PMID:22758915
- Pex1 (Peroxin 1): located in, IDA PMID:26865094; IEA; ISS PMID:22758915
- ACOX1 (acyl-CoA oxidase 1): is active in, IBA; ISS PMID:22758915 | located in, IEA; ISS; ISM PMID:22758915
- ScpX (Sterol carrier protein X-related thiolase): is active in, IBA; ISM PMID:22758915 | located in, ISS; IEA
- Acsf2 (Acyl-CoA synthetase family member 2): located in, ISM PMID:22758915
- Prx5 (Peroxiredoxin 5): is active in, IBA | located in, ISS PMID:22758915
- Idh (Isocitrate dehydrogenase): is active in, IBA | located in, ISS PMID:22758915
- Pmvk (Phosphomevalonate kinase): located in, ISS PMID:22758915
- CG6178 (uncharacterized protein): located in, IEA; ISM PMID:22758915
- Daao2 (D-amino acid oxidase 2): located in, ISM PMID:22758915
- Acox57D-d (acyl-Coenzyme A oxidase at 57D distal): is active in, IBA; ISS PMID:22758915 | located in, IEA
- Mfe2 (peroxisomal Multifunctional enzyme type 2): is active in, IBA | located in, IC PMID:21320074; IEA; ISM PMID:22758915; ISS PMID:22758915
- Ide (Insulin degrading metalloproteinase): located in, ISM PMID:22758915; ISS PMID:22758915
- Pex11ab (Peroxin 11a/b): located in, IDA PMID:26865094
- Agxt (Alanine-glyoxylate aminotransferase): is active in, IBA | located in, ISS; IEA; ISM PMID:22758915; ISS PMID:22758915
- Agps (Alkylglycerone phosphate synthase): is active in, IBA | located in, IDA PMID:22758915; IEA; ISM PMID:22758915; ISS PMID:22758915
- CG12355 (uncharacterized protein): located in, ISS PMID:22758915
- Pex14 (Peroxin 14): located in, IDA PMID:26865094; IDA PMID:35274690; IEA; ISS PMID:22758915
- Hacl (2-hydroxyacyl-CoA lyase): is active in, IBA | located in, ISM PMID:22758915; ISS PMID:22758915
- Mvk (Mevalonate kinase): located in, ISS PMID:22758915
- puml (pummelig): located in, IDA PMID:31164391; ISS PMID:22758915
- CG5265 (uncharacterized protein): is active in, IBA | located in, ISM PMID:22758915
- Pi3K59F (Phosphatidylinositol 3-kinase 59F): is active in, IBA | located in, IEA
- Acat1 (Acetyl-CoA acetyltransferase 1): located in, ISM PMID:22758915
- Marf1 (Meiosis regulator and mRNA stability factor 1): located in, ISS PMID:22758915
- Pex5 (Peroxin 5): located in, IDA PMID:26865094; ISS PMID:22758915
- CRAT (Carnitine O-Acetyl-Transferase): is active in, IBA | located in, IDA PMID:22758915; ISM PMID:22758915; ISS PMID:22758915
- Pex6 (Peroxin 6): located in, IDA PMID:26865094; ISS PMID:22758915
- CG4586 (uncharacterized protein): is active in, IBA; ISS PMID:22758915 | located in, IEA
- Dci (Dodecenoyl-CoA delta-isomerase): located in, ISS; IEA; ISM PMID:22758915
- CG11151 (uncharacterized protein): located in, ISM PMID:22758915
- Idi (Isopentenyl-diphosphate delta isomerase): is active in, IBA | located in, ISS PMID:22758915
- Pex7 (Peroxin 7): located in, IDA PMID:26865094; ISS PMID:22758915
- CG5122 (uncharacterized protein): is active in, IBA
- Acsl (Acyl-CoA synthetase long-chain): located in, IDA PMID:27656110
- CROT (Carnitine O-octanoyltransferase): is active in, IBA | located in, ISM PMID:22758915; ISS PMID:22758915
- Mdh1 (Malate dehydrogenase 1): located in, ISM PMID:22758915
- CG17544 (uncharacterized protein): is active in, IBA | located in, IDA PMID:22758915; IEA; ISM PMID:22758915
- Acox3 (Acyl-CoA oxidase 3): is active in, IBA | located in, IEA; ISM PMID:22758915; ISS PMID:22758915
- CatB (Catalase B): is active in, IBA
- Hao (Hydroxyacid oxidase): located in, IEA; ISM PMID:22758915; ISS PMID:22758915
- CG9577 (uncharacterized protein): located in, ISS; IEA; ISM PMID:22758915
- Pex3 (Peroxin 3): located in, IDA PMID:26865094; IDA PMID:35274690; IEA; ISS PMID:22758915
- Uro (Urate oxidase): is active in, IBA | located in, IEA; ISM PMID:22758915; ISS PMID:22758915
- Mtpalpha (Mitochondrial trifunctional protein alpha subunit): located in, IDA PMID:22758915; ISM PMID:22758915; ISS PMID:22758915
- Pex19 (Peroxin 19): located in, IDA PMID:26865094; IEA; ISS PMID:22758915
- Best2 (Bestrophin 2): located in, IDA PMID:22496733
- Sod1 (Superoxide dismutase 1): located in, IDA PMID:22758915; ISM PMID:22758915
- Ccs (Copper chaperone for superoxide dismutase): located in, IDA PMID:22758915
- Pex10 (Peroxin 10): located in, IDA PMID:26865094; ISS PMID:22758915
- CG17597 (uncharacterized protein): is active in, IBA | located in, IEA; ISM PMID:22758915; ISS PMID:22758915
- Lon (Lon protease): located in, ISS PMID:22758915
- Got1 (Glutamate oxaloacetate transaminase 1): located in, ISM PMID:22758915
- Hmgcl (3-Hydroxymethyl-3-methylglutaryl-CoA lyase): located in, ISS PMID:22758915
- Hsdl2 (Hydroxysteroid dehydrogenase like 2): located in, IEA; ISM PMID:22758915; ISS PMID:22758915
- Amacr (Alpha-methylacyl-CoA racemase): located in, ISM PMID:22758915; ISS PMID:22758915
- Daao1 (D-amino acid oxidase 1): located in, ISM PMID:22758915

Genes annotated directly: located in, IEA (23):
Abcd3 Acsx1L Acsx1R Acsx2 Acsx3 Acsx4 AOX1 AOX2 AOX3 AOX4 CG10194 CG17999 CG18094 CG18586 CG4563 CG4830 CG5568 CG8834 CG9993 D2hgdh pdgy ry Tango11

Genes annotated directly: located in, ISS (6):
- CG31454 (uncharacterized protein)
- CG11737 (uncharacterized protein)
- CG31259 (uncharacterized protein)
- CG8303 (uncharacterized protein)
- CG8306 (uncharacterized protein)
- CG5065 (uncharacterized protein)

Further genes annotated to more specific terms (27):
- Fatp3 (Fatty acid transport protein 3)
- CG17562 (uncharacterized protein)
- SPoCk (Secretory Pathway Calcium atpase)
- Sgp (Sgroppino)
- CG30427 (uncharacterized protein)
- CG17560 (uncharacterized protein)
- PMP34 (Peroxisomal Membrane Protein 34)
- CG34342 (uncharacterized protein)
- Fis1 (Fission, mitochondrial 1)
- CG12268 (uncharacterized protein)
- wat (waterproof)
- CG4770 (uncharacterized protein)
- Pex23 (Peroxin 23)
- Abcd1 (ATP binding cassette subfamily D member 1)
- CG4020 (uncharacterized protein)
- FarO (Fatty acyl-CoA reductase in oenocytes)
- CG7601 (uncharacterized protein)
- CG8814 (uncharacterized protein)
- CG10096 (uncharacterized protein)
- CG10097 (uncharacterized protein)
- CG8032 (uncharacterized protein)
- CG1441 (uncharacterized protein)
- CG13920 (uncharacterized protein)
- CG14893 (uncharacterized protein)
- CG7970 (uncharacterized protein)
- Hmgcr (HMG Coenzyme A reductase)
- CG33474 (uncharacterized protein)
